Organism: Homo sapiens
Source: miEAA, NPInter mature

microRNAs (85):
hsa-miR-376a-3p hsa-miR-548a-3p hsa-miR-505-3p hsa-miR-520a-3p hsa-miR-148b-3p hsa-miR-323a-3p hsa-miR-136-3p hsa-miR-133b hsa-miR-19b-2-5p hsa-miR-3180-3p hsa-miR-519e-3p hsa-miR-570-3p hsa-miR-328-3p hsa-miR-181a-2-3p hsa-miR-548e-3p hsa-miR-135b-3p hsa-miR-557 hsa-miR-302b-3p hsa-miR-450b-3p hsa-miR-1278 hsa-miR-1324 hsa-miR-152-3p hsa-miR-193b-3p hsa-miR-496 hsa-miR-101-3p
hsa-miR-515-3p hsa-miR-3119 hsa-miR-198 hsa-miR-429 hsa-miR-338-3p hsa-miR-25-3p hsa-miR-936 hsa-miR-217-5p hsa-miR-129-2-3p hsa-miR-92a-1-5p hsa-miR-133a-3p hsa-miR-4328 hsa-miR-575 hsa-miR-885-3p hsa-miR-507 hsa-miR-708-3p hsa-miR-143-3p hsa-miR-412-3p hsa-miR-548g-3p hsa-miR-659-3p hsa-miR-3142 hsa-miR-376b-3p hsa-miR-1301-3p hsa-miR-548x-3p hsa-miR-525-3p
hsa-miR-488-3p hsa-miR-770-5p hsa-miR-1286 hsa-miR-145-3p hsa-miR-19a-3p hsa-miR-335-3p hsa-miR-135a-5p hsa-miR-514b-3p hsa-miR-877-3p hsa-miR-302d-3p hsa-miR-26a-2-3p hsa-miR-744-3p hsa-miR-548m hsa-miR-20a-3p hsa-miR-33b-3p hsa-miR-200b-3p hsa-miR-760 hsa-miR-192-3p hsa-miR-148a-3p hsa-miR-1253 hsa-miR-28-3p hsa-miR-4329 hsa-miR-548f-3p hsa-miR-33a-3p hsa-miR-6807-3p
hsa-miR-513c-5p hsa-miR-26b-3p hsa-miR-200c-3p hsa-miR-19b-1-5p hsa-miR-3179 hsa-miR-382-3p hsa-miR-1972 hsa-miR-579-3p hsa-miR-17-3p hsa-miR-432-3p

microRNA set: GDI2
